DisGeNET Gene-Disease Associations
Organism: Homo sapiens
Source: Harmonizome
Gene-disease associations sourced from curated repositories, GWAS catalogues, animal models and the scientific literature

## Retinal Vascular Occlusion
Genes: LPA

## Acute Dermatitis
Genes: MPO, TSLP, XRCC1

## Catastrophic Illness
Genes: GCG

## Aortic Sclerosis
Genes: CAD, CRP

## Endometrial Cancer
A uterine cancer that is located_in tissues lining the uterus. (Human Disease Ontology, DOID_1380)
Genes: BCL2, CALCR, CALR, IL4I1, SLC6A8

## Familial Idiopathic Hypercalciuria
Genes: ADCY10, CASR

## Status Cribrosum
Genes: HTRA1

## Elongated Radius
Increased length of the radius. (Human Phenotype Ontology, HP_0006424)
Genes: LMX1B

## Hemoglobin E/Beta Thalassemia Disease
Genes: HAMP, HBA1, HBA2, HBB

## Glycogenic Acanthosis
Genes: PTEN

## Optic Disk Drusen
Genes: EFEMP1, MFRP, MTOR, PLXNA2, RHO

## Neonatal Hemolytic Anemia
Genes: G6PD, HBB

## Adjacent Segment Disease
Genes: FTH1

## Bilateral Choanal Atresia/Stenosis
Genes: DCHS1, FAT4, TXNL4A

## Abnormal Bone Ossification
Any anomaly in the formation of bone or of a bony substance, or the conversion of fibrous tissue or of cartilage into bone or a bony substance. (Human Phenotype Ontology, HP_0011849)
Genes: B3GALT6, EXOC6B, FGFR1

## Dissection Of Carotid Artery
Genes: APOE, CAD, LDLR

## Pleomorphic Sarcoma
Genes: CDK4, FRS2, MDM2, MYC

## Chalasia Of Lower Esophageal Sphincter
Genes: CCK

## Visceral Neuropathy
Genes: ACTG2, RRM2B, TYMP

## Radiation-Induced Xerostomia
Genes: GDNF, SMUG1

## Seasonal Allergic Conjunctivitis
Genes: CCL24, IL13, IL4, IL6, MMP9

## Familial Hypophosphatemia
Genes: FAM20C, FGF23, IGK

## Atopic Cataract
Genes: IFNG, IFNGR1

## Baraitser-Winter Syndrome 2
Genes: ACTG1

## Dysplastic Nodule
Genes: AFP, AR, PTPN11

## Motor Tic Disorders
Genes: DRD4, SLC6A3

## Abnormality Of Primary Molar Morphology
An abnormality of morphology of primary molar. (Human Phenotype Ontology, HP_0006344)
Genes: ADAMTS2

## Familial Porphyria Cutanea Tarda
Genes: HFE, UROD

## Flared Femoral Metaphysis
Genes: COMP, EZH2, TRPV4

## Polyclonal Gammopathy
Genes: TRIM21

